Organism: Homo sapiens
Source: Rat Genome Database disease ontology annotations
Evidence codes: IEP expression pattern

Genes annotated directly (2):
- IL3 (interleukin 3): IEP PMID:20957152
- CD163 (CD163 molecule): exacerbates, IEP PMID:30666927

Disease: Ebola virus disease
A viral infectious disease that is a hemorrhagic fever, has material basis in Bundibugyo virus (Orthoebolavirus bundibugyoense), Sudan ebolavirus (Orthoebolavirus sudanense), Tai Forest ebolavirus (Orthoebolavirus taiense), or Zaire ebolavirus (Orthoebolavirus zairense), which are transmitted by contact with the body fluids of an infected animal or person, transmitted by contaminated fomites, or transmitted by infected medical equipment. The infection has symptom fever, has symptom headache, has symptom joint pain, has symptom muscle aches, has symptom sore throat, has symptom weakness, has symptom diarrhea, has symptom vomiting, has symptom stomach pain, has symptom rash, has symptom red eyes, has symptom hiccups, and has symptom internal and external bleeding.
Identifier: DOID:4325
Synonyms: Ebola; Ebola disease; Ebola hemorrhagic fever; Ebola Infection; Ebola virus infection
Parent terms: is a Filoviridae Infections; is a Viral Hemorrhagic Fevers
